Organism: Homo sapiens
Source: KEA3, Cheng.PPI library
Content: binding partners compiled by Cheng and colleagues

Interacting proteins (70):
TLR4 TUBA3C HNRNPA3 TRAF1 PSMB5 HADHB GXYLT1 TRAF2 NOD2 ENO1 UBE2I RPS14 PHB2 SMAD4 VDAC1 TAB2 IKBKG RNF31 PCMT1 RPL38 NAT16 TRAF6 MAP3K7 GEMIN4 CASP8
RPL36 MYH10 CFLAR ECHS1 NOD1 HSPA6 TRAF5 SMURF1 IRAK1 HSP90AA1 PSMA7 CD40 KCTD12 XIAP BCL10 CARD6 EZR PSMA6 ACTG1 CARD16 GAPDH CASP12 TNFRSF1A HSPA8 VIM
NFATC2 MAVS TUBB2B ATP5F1D MYH9 TUBB4A TUBB CASP1 TLR2 NGFR HSPA2 CALM1 HSPA1L RIPK1 TAB1 FABP5 MYO1D BIRC3 KIF14 SOD2

Kinase: RIPK2 (receptor interacting serine/threonine kinase 2)
